microRNA set: regulation of respiratory burst (GO:0060263)
Species: Homo sapiens
Database: miEAA, GO Annotations indirect mature

microRNAs (77):
hsa-miR-101-3p, hsa-miR-101-5p, hsa-miR-1178-5p, hsa-miR-1207-5p, hsa-miR-122-5p, hsa-miR-124-3p, hsa-miR-1276, hsa-miR-1343-5p, hsa-miR-136-5p, hsa-miR-142-3p, hsa-miR-142-5p, hsa-miR-144-3p, hsa-miR-146a-5p, hsa-miR-155-5p, hsa-miR-16-1-3p, hsa-miR-183-3p, hsa-miR-192-5p, hsa-miR-193b-3p, hsa-miR-194-5p, hsa-miR-2110, hsa-miR-2115-3p, hsa-miR-215-5p, hsa-miR-224-5p, hsa-miR-300, hsa-miR-30c-5p,
hsa-miR-3150a-3p, hsa-miR-3175, hsa-miR-320a-3p, hsa-miR-361-5p, hsa-miR-3612, hsa-miR-3622b-5p, hsa-miR-365a-3p, hsa-miR-365b-3p, hsa-miR-3665, hsa-miR-3686, hsa-miR-369-3p, hsa-miR-374a-3p, hsa-miR-374a-5p, hsa-miR-374b-5p, hsa-miR-374c-5p, hsa-miR-381-3p, hsa-miR-3934-5p, hsa-miR-425-3p, hsa-miR-4260, hsa-miR-4311, hsa-miR-450a-2-3p, hsa-miR-4720-3p, hsa-miR-4736, hsa-miR-4763-3p, hsa-miR-483-3p,
hsa-miR-542-3p, hsa-miR-5572, hsa-miR-5587-5p, hsa-miR-5692b, hsa-miR-5692c, hsa-miR-570-3p, hsa-miR-5700, hsa-miR-574-3p, hsa-miR-576-5p, hsa-miR-582-5p, hsa-miR-583, hsa-miR-586, hsa-miR-6124, hsa-miR-624-3p, hsa-miR-650, hsa-miR-6504-3p, hsa-miR-651-3p, hsa-miR-6513-3p, hsa-miR-652-3p, hsa-miR-655-3p, hsa-miR-6763-5p, hsa-miR-6810-5p, hsa-miR-6825-5p, hsa-miR-6857-5p, hsa-miR-7150,
hsa-miR-885-5p, hsa-miR-939-5p
